Gene list: attention deficit hyperactivity disorder
Species: Homo sapiens
Database: Harmonizome dataset HPO Gene-Disease Associations
Description: A behavior disorder originating in childhood in which the essential features are signs of developmentally inappropriate inattention, impulsivity, and hyperactivity. Although most individuals have symptoms of both inattention and hyperactivity-impulsivity, one or the other pattern may be predominant. The disorder is more frequent in males than females. Onset is in childhood. Symptoms often attenuate during late adolescence although a minority experience the full complement of symptoms into mid-adulthood. (From DSM-IV) (Experimental Factor Ontology, EFO_0003888)
Link: http://compbio.charite.de/hpoweb/showterm?id=HP:0007018
Set type: phenotype
Association: gene-phenotype associations by mapping disease genes to disease phenotypes
Measurement: association by data aggregation

Genes (88):
- ABCD1 (ATP binding cassette subfamily D member 1)
- ARVCF (ARVCF delta catenin family member)
- ASPM (assembly factor for spindle microtubules)
- BAZ1B (bromodomain adjacent to zinc finger domain 1B)
- BCR (BCR activator of RhoGEF and GTPase)
- CHD7 (chromodomain helicase DNA binding protein 7)
- CHRNA7 (cholinergic receptor nicotinic alpha 7 subunit)
- CLIP2 (CAP-Gly domain containing linker protein 2)
- COMT (catechol-O-methyltransferase)
- CRKL (CRK like proto-oncogene, adaptor protein)
- DHCR7 (7-dehydrocholesterol reductase)
- DYM (dymeclin)
- ELN (elastin)
- FGD1 (FYVE, RhoGEF and PH domain containing 1)
- FLII (FLII actin remodeling protein)
- FMR1 (fragile X messenger ribonucleoprotein 1)
- GATA4 (GATA binding protein 4)
- GNAQ (G protein subunit alpha q)
- GNE (glucosamine (UDP-N-acetyl)-2-epimerase/N-acetylmannosamine kinase)
- GP1BB (glycoprotein Ib platelet subunit beta)
- GRIN2A (glutamate ionotropic receptor NMDA type subunit 2A)
- GTF2I (general transcription factor IIi)
- GTF2IRD1 (GTF2I repeat domain containing 1)
- HDAC4 (histone deacetylase 4)
- HDAC8 (histone deacetylase 8)
- HIRA (histone cell cycle regulator)
- HSPG2 (heparan sulfate proteoglycan 2)
- IKBKG (inhibitor of nuclear factor kappa B kinase regulatory subunit gamma)
- LHCGR (luteinizing hormone/choriogonadotropin receptor)
- LIG4 (DNA ligase 4)
- LIMK1 (LIM domain kinase 1)
- MAPK1 (mitogen-activated protein kinase 1)
- MED12 (mediator complex subunit 12)
- MLH1 (mutL homolog 1)
- MSH2 (mutS homolog 2)
- MSH6 (mutS homolog 6)
- MT-CO1 (mitochondrially encoded cytochrome c oxidase I)
- MT-CO2 (mitochondrially encoded cytochrome c oxidase II)
- MT-CO3 (mitochondrially encoded cytochrome c oxidase III)
- MT-ND1 (mitochondrially encoded NADH dehydrogenase 1)
- MT-ND4 (mitochondrially encoded NADH dehydrogenase 4)
- MT-ND5 (mitochondrially encoded NADH dehydrogenase 5)
- MT-ND6 (mitochondrially encoded NADH dehydrogenase 6)
- MT-TF (mitochondrially encoded tRNA phenylalanine)
- MT-TH (mitochondrially encoded tRNA histidine)
- MT-TL1 (mitochondrially encoded tRNA leucine 1 (UUA/G))
- MT-TQ (mitochondrially encoded tRNA glutamine)
- MT-TS1 (mitochondrially encoded tRNA serine 1 (UCN))
- MT-TS2 (mitochondrially encoded tRNA serine 2 (AGU/C))
- MT-TW (mitochondrially encoded tRNA tryptophan)
- NBN (nibrin)
- NDN (necdin, MAGE family member)
- NDP (norrin cystine knot growth factor NDP)
- NIPBL (NIPBL cohesin loading factor)
- NSUN2 (NOP2/Sun RNA methyltransferase 2)
- OCRL (OCRL inositol polyphosphate-5-phosphatase)
- OPHN1 (oligophrenin 1)
- PAH (phenylalanine hydroxylase)
- PCNT (pericentrin)
- PIEZO2 (piezo type mechanosensitive ion channel component 2)
- PMS2 (PMS1 homolog 2, mismatch repair system component)
- PRKCG (protein kinase C gamma)
- PTCH1 (patched 1)
- RAD21 (RAD21 cohesin complex component)
- RAI1 (retinoic acid induced 1)
- RFC2 (replication factor C subunit 2)
- SATB2 (SATB homeobox 2)
- SEMA3E (semaphorin 3E)
- SH2B1 (SH2B adaptor protein 1)
- SIM1 (SIM bHLH transcription factor 1)
- SLC6A8 (solute carrier family 6 member 8)
- SLITRK1 (SLIT and NTRK like family member 1)
- SMC1A (structural maintenance of chromosomes 1A)
- SMC3 (structural maintenance of chromosomes 3)
- SNRPN (small nuclear ribonucleoprotein polypeptide N)
- SPRED1 (sprouty related EVH1 domain containing 1)
- SRCAP (Snf2 related CREBBP activator protein)
- STS (steroid sulfatase)
- TBL2 (transducin beta like 2)
- TBX1 (T-box transcription factor 1)
- THRB (thyroid hormone receptor beta)
- TMCO1 (transmembrane and coiled-coil domains 1)
- TSC1 (TSC complex subunit 1)
- TSC2 (TSC complex subunit 2)
- UFD1 (ubiquitin recognition factor in ER associated degradation 1)
- UPF3B (UPF3B regulator of nonsense mediated mRNA decay)
- VPS13A (vacuolar protein sorting 13 homolog A)
- ZDHHC9 (zDHHC palmitoyltransferase 9)
